regulation of insulin secretion involved in cellular response to glucose stimulus
Mus musculus, Gene Ontology annotations

Any process that modulates the frequency, rate or extent of the regulated release of insulin that contributes to the response of a cell to glucose.

Identifier: GO:0061178
Synonyms: regulation of insulin secretion in response to glucose
Parent terms: is a regulation of insulin secretion; is a regulation of cellular localization
Regulates: regulates insulin secretion involved in cellular response to glucose stimulus
Child terms with annotated genes: positive regulation of insulin secretion involved in cellular response to glucose stimulus (62); negative regulation of insulin secretion involved in cellular response to glucose stimulus (26)
Aspect: biological process
Evidence codes: IDA direct assay; IEA electronic annotation; IMP mutant phenotype; ISO sequence orthology; ISS sequence or structural similarity

Genes annotated directly (28):
- Piwil4 (piwi-like RNA-mediated gene silencing 4): involved in, ISO
- Abca12 (ATP-binding cassette, sub-family A member 12): involved in, IMP PMID:32072744
- Zbed6 (zinc finger, BED type containing 6): involved in, IMP PMID:29440408
- Tiam1 (T cell lymphoma invasion and metastasis 1): involved in, ISO
- Hmgn3 (high mobility group nucleosomal binding domain 3): acts upstream of or within, IMP (regulates insulin secretion involved in cellular response to glucose stimulus) PMID:19651901
- Tgs1 (trimethylguanosine synthase 1): involved in, ISO
- Brsk2 (BR serine/threonine kinase 2): involved in, IMP PMID:22798068; ISO
- Birc5 (baculoviral IAP repeat-containing 5): acts upstream of or within, IMP (regulates insulin secretion involved in cellular response to glucose stimulus) PMID:19644667
- Nrxn1 (neurexin I): acts upstream of or within, IMP (regulates insulin secretion involved in cellular response to glucose stimulus) PMID:22235116
- Kcnk16 (potassium channel, subfamily K, member 16): involved in, IMP PMID:26239056
- Slc9b2 (solute carrier family 9, subfamily B (NHA2, cation proton antiporter 2), member 2): involved in, IDA PMID:23720317
- Sidt2 (SID1 transmembrane family, member 2): acts upstream of or within, IMP PMID:23776622
- Mir130a (microRNA 130a): acts upstream of or within, IMP PMID:20417623
- Myt1 (myelin transcription factor 1): acts upstream of or within, IMP PMID:17928203
- Sybu (syntabulin (syntaxin-interacting)): acts upstream of or within, ISO PMID:22975310
- Nr1h4 (nuclear receptor subfamily 1, group H, member 4): involved in, IEA; ISO
- Mir410 (microRNA 410): acts upstream of or within, IDA PMID:20417623; IMP PMID:20417623
- Lrp5 (low density lipoprotein receptor-related protein 5): acts upstream of or within, IMP (regulates insulin secretion involved in cellular response to glucose stimulus) PMID:12509515
- Prkce (protein kinase C, epsilon): acts upstream of or within, IMP (regulates insulin secretion involved in cellular response to glucose stimulus) PMID:19401415
- Sri (sorcin): involved in, IMP PMID:22338092
- Adcy5 (adenylate cyclase 5): involved in, ISS; IEA; ISO
- Foxa2 (forkhead box A2): involved in, IDA PMID:11875061
- Cacna1e (calcium channel, voltage-dependent, R type, alpha 1E subunit): acts upstream of or within, IMP (regulates insulin secretion involved in cellular response to glucose stimulus) PMID:11923483; IMP (regulates insulin secretion involved in cellular response to glucose stimulus) PMID:15630454
- Nr1d1 (nuclear receptor subfamily 1, group D, member 1): involved in, IMP PMID:22166979
- Tcf7l2 (transcription factor 7 like 2, T cell specific, HMG box): acts upstream of or within, IMP (regulates insulin secretion involved in cellular response to glucose stimulus) PMID:19168596
- Cdk16 (cyclin dependent kinase 16): involved in, IMP PMID:22798068; IEA; ISO
- Stxbp4 (syntaxin binding protein 4): involved in, IEA; ISO
- Mir200a (microRNA 200a): acts upstream of or within, IMP PMID:20417623

Further genes annotated to more specific terms (85):
Abcc8 Abcg1 Adcy8 Adra2a Agt Aldoa Arrb1 Atg7 Bad Baiap3 C1qtnf12 C2cd2l Cacna1c Cacna1d Cacna2d1 Cacng4 Camk2n1 Camp Cartpt Crh Crhr2 Dynll1 Efna5 Eny2 Epha5
Fkbp1b Fto Gcg Ghrl Gnas Gpld1 Gpr27 Gpr39 Gpr68 Gprc6a Hcfc1 Hif1a Hmgcr Jagn1 Kif5b Klf7 Lepr Lrp1 Map4k4 Mlxipl Mpc2 Mrgpre Mup1 Mup11 Mup2
Mup3 Mup4 Mup5 Myh9 Nadk Ncoa6 Ndufaf2 Nmu Nmur1 Osbp Oxct1 Pde1c Pde3b Pde4c Pde8b Pdx1 Pim3 Pla2g6 Ppard Ppp3cb Prkn Ptpmt1 Rac1 Rfx6 Sirt1
Slc25a12 Slc2a2 Stx4a Tbc1d1 Trpa1 Trpm4 Trpm5 Tunar Ucp2 Vsnl1
